Regulator: SHOX2 (SHOX homeobox 2)
Species: Homo sapiens
Database: RegNetwork

Targets (2):
- ACAN (aggrecan)
- NPPB (natriuretic peptide B)
